Organism: Mus musculus
Source: DIANA-TarBase v9

Targets supported by HITS-CLIP (5):
Canx Col27a1 Kif5b Sf3b2 Slc6a8

microRNA: mmu-miR-7092-5p
